Organism: Mus musculus
Source: Gene Ontology annotations
Aspect: cellular component
Further genes annotated only to more specific terms: 669
Evidence codes: EXP inferred from experiment; IEA electronic annotation; ISO sequence orthology; ISS sequence or structural similarity

Genes annotated directly (32):
- Actn4 (actinin alpha 4): located in, EXP PMID:18332111; IEA
- Adgrl3 (adhesion G protein-coupled receptor L3): located in, EXP PMID:22405201; IEA
- Amotl2 (angiomotin-like 2): located in, EXP PMID:24806444; EXP PMID:28842668; IEA; ISO
- Bbln (bublin coiled coil protein): located in, EXP PMID:33857431; IEA; ISO
- Cadm3 (cell adhesion molecule 3): located in, EXP PMID:14659875; EXP PMID:15741237; EXP PMID:15893517; IEA; 1 more
- Ccdc88c (coiled-coil domain containing 88C): located in, EXP PMID:30948426; IEA; ISO
- Cd53 (CD53 antigen): located in, EXP PMID:22847234; IEA
- Cdh2 (cadherin 2): located in, EXP PMID:26750727; IEA; ISO
- Ctnna1 (catenin alpha 1): located in, EXP PMID:16325583; EXP PMID:1924379; IEA; ISO
- Ctnnb1 (catenin beta 1): located in, EXP PMID:12494996; IEA
- Ctnnd1 (catenin delta 1): located in, EXP PMID:18343367; IEA; ISO
- Dsg3 (desmoglein 3): located in, EXP PMID:18343367; IEA; ISO
- Dstyk (dual serine/threonine and tyrosine protein kinase): located in, EXP PMID:23862974; IEA
- Eppk1 (epiplakin 1): located in, EXP PMID:23599337; IEA
- Flrt1 (fibronectin leucine rich transmembrane protein 1): located in, EXP PMID:20421966; IEA
- Fyb1 (FYN binding protein 1): located in, EXP PMID:21881001; IEA
- Gja1: located in, EXP PMID:26403541; EXP PMID:29959233; IEA
- Hmcn1 (hemicentin 1): located in, EXP PMID:17015624; IEA
- Itgb1 (integrin beta 1 (fibronectin receptor beta)): located in, EXP PMID:8567725; IEA
- Jam2: located in, EXP PMID:16093349; EXP PMID:25817991; IEA; ISO
- Jam3: located in, EXP PMID:11053409; EXP PMID:16093349; IEA; ISO
- Kcna1 (potassium voltage-gated channel, shaker-related subfamily, member 1): located in, EXP PMID:8046438; IEA
- Nphp1 (nephronophthisis 1 (juvenile) homolog (human)): located in, EXP PMID:12006559; EXP PMID:18477472; IEA
- Pcdh12 (protocadherin 12): located in, EXP PMID:9651350; IEA
- Pkp2 (plakophilin 2): located in, EXP PMID:15479741; IEA; ISO
- Plekhg5 (pleckstrin homology and RhoGEF domain containing G5): located in, EXP PMID:21543326; IEA
- Prx (periaxin): located in, EXP PMID:21745462; IEA
- Slc3a2 (solute carrier family 3 (activators of dibasic and neutral amino acid transport), member 2): located in, EXP PMID:9915839; IEA
- Slc8a3 (solute carrier family 8 (sodium/calcium exchanger), member 3): located in, EXP PMID:14722618; IEA
- Tmem47 (transmembrane protein 47): located in, EXP PMID:17195181; EXP PMID:26990309; IEA
- Xirp1 (xin actin-binding repeat containing 1): located in, EXP PMID:23985323; IEA
- Xirp2 (xin actin-binding repeat containing 2): located in, EXP PMID:17766470; EXP PMID:37294664; IEA; ISO

Genes annotated directly: located in, IEA (36):
Ajuba, Arhgap21, Baiap2l2, Cd99l2, Clca2, Cops3, Epb41l3, Espn, Fbf1, Fbp2, Fer, Heg1, Itgb6, Kazn, Kdf1, Kdr, Krit1, Lin7a, Lin7b, Lin7c, Lpp, Mast2, Pard3b, Prima1, Ptk7,
Ptprj, Ptpru, Rap1a, Rapgef2, Snta1, Sntb1, Sntb2, Sorbs3, Tbc1d2, Tiam1, Tln2

Genes annotated directly: located in, IEA; ISO (17):
- Cd2ap (CD2-associated protein)
- Cdc42bpb (CDC42 binding protein kinase beta)
- Cdhr2 (cadherin-related family member 2)
- Ceacam1 (CEA cell adhesion molecule 1)
- Cpne3 (copine III)
- Dlg5 (discs large MAGUK scaffold protein 5)
- Dpp4 (dipeptidylpeptidase 4)
- Havcr2 (hepatitis A virus cellular receptor 2)
- Kcnd2 (potassium voltage-gated channel, Shal-related family, member 2)
- Lcp1 (lymphocyte cytosolic protein 1)
- Myo1e (myosin IE)
- Pard3 (par-3 family cell polarity regulator)
- Pecam1 (platelet/endothelial cell adhesion molecule 1)
- Pkn2 (protein kinase N2)
- Prkcz (protein kinase C, zeta)
- Rai14 (retinoic acid induced 14)
- Tek (TEK receptor tyrosine kinase)

Genes annotated directly: located in, ISS; IEA (9):
Atn1, Sdccag8, Tincr, Sigmar1, Sympk, Jup, Mip, Ada, Yes1

Genes annotated directly: located in, ISS; IEA; ISO (21):
- Actn1 (actinin, alpha 1)
- Arhgef40 (Rho guanine nucleotide exchange factor 40)
- Clic4 (chloride intracellular channel 4)
- Cttn (cortactin)
- Cxcr4 (C-X-C motif chemokine receptor 4)
- Dbn1 (drebrin 1)
- Dlg1 (discs large MAGUK scaffold protein 1)
- Dnm2 (dynamin 2)
- Dnmbp (dynamin binding protein)
- Ect2 (epithelial cell transforming 2)
- Fat2 (FAT atypical cadherin 2)
- Fchsd2 (FCH and double SH3 domains 2)
- Fscn1 (fascin actin-bundling protein 1)
- Jaml
- Myzap (myocardial zonula adherens protein)
- Rap1b (RAS related protein 1b)
- Rtn4 (reticulon 4)
- Scn5a (sodium channel, voltage-gated, type V, alpha)
- Scrib (scribbled planar cell polarity)
- Src (src proto-oncogene, non-receptor tyrosine kinase)
- Wwp1 (WW domain containing E3 ubiquitin protein ligase 1)

Genes annotated directly: located in, ISO (7):
- Ano7 (anoctamin 7)
- Apold1 (apolipoprotein L domain containing 1)
- Ceacam2 (CEA cell adhesion molecule 2)
- Duox2 (dual oxidase 2)
- Pdzd2 (PDZ domain containing 2)
- Tjp1
- Wdr1 (WD repeat domain 1)

GO term: anchoring junction
A cell junction that mechanically attaches a cell (and its cytoskeleton) to neighboring cells or to the extracellular matrix.
Identifier: GO:0070161
Synonyms: anchoring cell junction
Parent terms: is a cell junction
Child terms with annotated genes: cell-cell junction (597); cell-substrate junction (228)
